Organism: Xenopus laevis
Source: Alliance of Genome Resources disease annotations
Evidence codes: IEA electronic annotation

Associated genes (7):
- cd36.L (CD36 molecule (CD36 blood group) L homeolog): marker via orthology, IEA based on CD36 (Hsa)
- cd36.S (CD36 molecule (CD36 blood group) S homeolog): marker via orthology, IEA based on CD36 (Hsa)
- epor.L (erythropoietin receptor L homeolog): marker via orthology, IEA based on EPOR (Hsa)
- gsr.L (glutathione reductase L homeolog): marker via orthology, IEA based on GSR (Hsa)
- gstm1.S (glutathione S-transferase mu 1 S homeolog): implicated via orthology, IEA based on GSTM1 (Hsa)
- jak2.L (Janus kinase 2 (a protein tyrosine kinase) L homeolog): implicated via orthology, IEA based on JAK2 (Hsa)
- jak2.S (Janus kinase 2 (a protein tyrosine kinase) S homeolog): implicated via orthology, IEA based on JAK2 (Hsa)

Disease: polycythemia vera
A myeloproliferative neoplasm characterized by erythroid hyperplasia, myeloid leukocytosis, thrombocytosis, and splenomegaly.
Identifier: DOID:8997
Synonyms: ACQUIRED POLYCYTHEMIA VERA; chronic erythremia; erythremia; erythremias; Osler-Vaquez disease; Osler-Vaquez syndrome
Parent terms: is a primary polycythemia; is a leukemia; is a myeloproliferative neoplasm
